Myoepithelial cell, Breast, Breast Cancer
Mus musculus, CellMarker 2.0

Cell Ontology: CL:0000185
Papers: s-SHIP Promoter Expression Identifies Mouse Mammary Cancer Stem Cells. Stem cell reports 2019 (PMID 31204299) | Aging-Associated Alterations in Mammary Epithelia and Stroma Revealed by Single-Cell RNA Sequencing. Cell reports 2020 (PMID 33378681) | Insights into immune escape during tumor evolution and response to immunotherapy using a rat model of breast cancer. Cancer immunology research 2022 (PMID 35446942)
Tissue: Breast
Condition: Breast Cancer

Marker genes (8):
- Krt17 (keratin 17): experiment (PMID 33378681)
- Myh11 (myosin, heavy polypeptide 11, smooth muscle): experiment (PMID 33378681)
- Mylk (myosin, light polypeptide kinase): experiment (PMID 33378681)
- Tcp1 (t-complex protein 1): reported as Tp63; experiment (PMID 35446942)
- Krt15 (keratin 15): experiment (PMID 33378681)
- Myl9 (myosin, light polypeptide 9, regulatory): experiment (PMID 33378681)
- Krt14 (keratin 14): reported as K14; experiment (PMID 31204299, 33378681)
- Acta2 (actin alpha 2, smooth muscle, aorta): experiment (PMID 33378681)
